Organism: Rattus norvegicus
Source: Rat Genome Database disease ontology annotations
Evidence codes: ISO sequence orthology

Genes annotated directly (8):
- Adrb3 (adrenoceptor beta 3): susceptibility, ISO PMID:20123316
- Aifm1 (apoptosis inducing factor, mitochondria associated 1): ISO PMID:19332114
- Cyp11b3 (cytochrome P450, family 11, subfamily b, polypeptide 3): treatment, ISO PMID:12031704
- RT1-Ba (RT1 class II, locus Ba): susceptibility, ISO PMID:10432437; ISO PMID:15498363; ISO PMID:15996167
- RT1-Bb (RT1 class II, locus Bb): susceptibility, ISO PMID:10432437; ISO PMID:15996167
- Slc25a4 (solute carrier family 25 member 4): ISO PMID:12056860
- Tnf (tumor necrosis factor): severity, ISO PMID:14676433
- Trpc5 (transient receptor potential cation channel, subfamily C, member 5): ISO PMID:16950785

Disease: dilated cardiomyopathy 1H
A dilated cardiomyopathy that has material basis in variation in the chromosome region 2q14-q22.
Identifier: DOID:0110429
Synonyms: CMD1H; dilated cardiomyopathy with conduction defect
Parent terms: is a monogenic disease; is a dilated cardiomyopathy
